microRNA set: lens morphogenesis in camera-type eye
Species: Homo sapiens
Database: miEAA, miRPathDB GO Biological process mature

microRNAs (5):
hsa-miR-128-1-5p, hsa-miR-221-3p, hsa-miR-128-2-5p, hsa-miR-200a-3p, hsa-miR-3973
